Organism: Homo sapiens
Source: miEAA, NPInter mature

microRNAs (21):
hsa-miR-106a-3p hsa-miR-1181 hsa-miR-149-3p hsa-miR-1587 hsa-miR-185-3p hsa-miR-18a-3p hsa-miR-18b-5p hsa-miR-1913 hsa-miR-30b-3p hsa-miR-30d-3p hsa-miR-30e-3p hsa-miR-335-3p hsa-miR-3620-5p hsa-miR-4306 hsa-miR-4644 hsa-miR-4680-3p hsa-miR-4707-3p hsa-miR-4735-5p hsa-miR-639 hsa-miR-762 hsa-miR-877-3p

microRNA set: MIR137HG
